# Potter syndrome

Organism: Homo sapiens
Source: Enrichr library Rare Diseases AutoRIF ARCHS4 Predictions
Set type: genes associated with a disease
Resource: https://amp.pharm.mssm.edu/geneshot/

Genes (200):
ABL1, ACAP3, ACTN4, ADCY6, ADGRA2, AGRN, AKT1, ALDH4A1, ANKRD52, ARFGAP1, ARHGAP35, ARHGAP39, ARHGEF10L, ARHGEF16, ARHGEF17, ATN1, ATRN, B4GALNT4, BAG6, BCAM, BCAR1, BCL9L, BOK, BTBD2, C4A,
CACNA1H, CAMSAP3, CASKIN2, CCDC85C, CDC42BPB, CDC42EP1, CELSR2, CENPB, CEP170B, CHPF, CHST3, CNOT12, COL16A1, COL18A1, COL27A1, CTIF, CTNND1, CUL7, DAB2IP, DAG1, DCHS1, DDR1, DENND2B, DOCK1, DOCK6,
DVL3, EFEMP2, EPHB4, EPN1, EPS8L2, ERBB3, ERF, EVC, EXOC7, FBXL19, FGFR4, FGFRL1, FKBP10, FOXP4, GIPC1, GLIS2, GNA11, GPC1, GTF3C1, H6PD, HDLBP, HS6ST1, INF2, INPPL1, INTS1,
INTS3, IRS1, JCAD, KANK2, KDELR1, KIF1C, KLC2, LAMA5, LAMB1, LAMB2, LAMC1, LRP1, LRP5, LSS, LTBP3, LZTS2, MAP4, MAPKBP1, MAST2, MBTPS1, MEGF8, MICAL3, MMP15, MPRIP, MST1,
MST1L, MTCL2, MTSS2, MXRA7, MXRA8, MYO1C, MYORG, NCKAP5L, NCOR2, NDST1, NEO1, NFE2L1, NFIC, NHERF2, NHSL3, NID1, NLGN2, NOMO1, NUMA1, OBSL1, PARVA, PCNX3, PCYT2, PHLDB1, PIK3R2,
PKD1, PKD1P1, PLCG1, PLEKHA6, PLXNA1, PLXNA3, PLXNB1, PLXNB2, PPP1R16A, PRR12, PRRC2B, PTK7, PTMS, PTOV1, PTPRK, PTPRS, RAB11FIP3, RAB11FIP5, RAI1, RHBDF1, RP11-958N24.1, RRBP1, RTKN, RUSF1, SACK1H,
SCAF1, SCARF2, SCRIB, SELENON, SEMA4G, SERPINA5, SERPINF1, SGSM2, SH3BP4, SH3GLB2, SH3PXD2A, SHC2, SLC12A4, SLC2A4RG, SLC4A2, SMTN, SNX33, SORBS3, SPATA20, SPTAN1, SPTBN1, STK25, TAOK2, TBC1D16, TBC1D9B,
TBX2, TEAD1, TEAD3, TMEM132A, TMEM184B, TMEM63B, TMEM94, TNRC18, TNS2, TOM1L2, TRIO, TSC2, TSPAN9, VASN, VAV2, VWA1, WFS1, YAP1, ZBTB47, ZC3H7B, ZCCHC14, ZCCHC24, ZNF358, ZNF664, ZSWIM8
